synaptic transmission, cholinergic
Caenorhabditis elegans, Gene Ontology annotations

The vesicular release of acetylcholine from a presynapse, across a chemical synapse, the subsequent activation of dopamine receptors at the postsynapse of a target cell (neuron, muscle, or secretory cell) and the effects of this activation on the postsynaptic membrane potential and ionic composition of the postsynaptic cytosol. This process encompasses both spontaneous and evoked release of neurotransmitter and all parts of synaptic vesicle exocytosis. Evoked transmission starts with the arrival of an action potential at the presynapse.

Identifier: GO:0007271
Synonyms: cholinergic synaptic transmission
Parent terms: is a chemical synaptic transmission
Child terms with annotated genes: acetylcholine catabolic process in synaptic cleft (2); acetylcholine secretion, neurotransmission (2)
Aspect: biological process
Evidence codes: IBA biological aspect of ancestor; IDA direct assay; IEA electronic annotation; IMP mutant phenotype

Genes annotated directly (18):
- abts-1 (Anion exchange protein): involved in, IMP PMID:20423156
- cle-1 (Collagen alpha-1(XVIII) chain;Endostatin domain-containing protein;Fibronectin type-III domain-containing protein): involved in, IMP PMID:12736328
- dgk-1 (Diacylglycerol kinase): involved in, IMP PMID:10677040
- dys-1 (Dystrophin;Dystrophin-1): involved in, IMP PMID:9933302
- gar-1 (G-protein coupled receptors family 1 profile domain-containing protein;putative muscarinic acetylcholine receptor gar-1): involved in, IDA PMID:9886054
- nid-1 (Nidogen): involved in, IMP PMID:12736328
- rab-3 (Ras-related protein Rab-3): involved in, IMP PMID:9334382
- ric-3 (Resistance to inhibitors of cholinesterase protein 3): involved in, IMP PMID:7498734; IBA
- ric-4 (Synaptosomal-associated protein): involved in, IMP PMID:7498734
- snb-1 (Synaptobrevin-1): involved in, IDA PMID:9412487
- unc-10 (Rab-3-interacting molecule unc-10): involved in, IMP PMID:7498734
- unc-104 (Kinesin-like protein unc-104): involved in, IMP PMID:7498734
- unc-17 (Vesicular acetylcholine transporter unc-17): involved in, IMP PMID:7498734
- unc-18 (Acetylcholine regulator unc-18): involved in, IMP PMID:7498734
- unc-32 (V-type proton ATPase 116 kDa subunit a 1): involved in, IMP PMID:7498734
- unc-63 (Acetylcholine receptor subunit alpha-type unc-63): involved in, IMP PMID:20966081; IMP PMID:7498734; IBA; IEA
- unc-64 (Syntaxin-1A homolog): involved in, IMP PMID:7498734
- unc-75 (RRM domain-containing protein): involved in, IMP PMID:7498734

Genes annotated directly: involved in, IBA (57):
- lgc-30 (Neurotransmitter-gated ion-channel ligand-binding domain-containing protein)
- acr-2 (Acetylcholine receptor subunit beta-type acr-2)
- unc-38 (Acetylcholine receptor subunit alpha-type unc-38)
- lgc-12 (Ligand-Gated ion Channel)
- des-2 (Acetylcholine receptor DES-2-like protein;Acetylcholine receptor subunit alpha-type des-2)
- lgc-7 (Ligand-Gated ion Channel)
- lgc-6 (Neurotransmitter-gated ion-channel ligand-binding domain-containing protein)
- lgc-19 (Neur_chan_memb domain-containing protein;Neurotransmitter-gated ion-channel ligand-binding domain-containing protein)
- unc-29 (Acetylcholine receptor subunit beta-type unc-29)
- acr-7 (Acetylcholine receptor subunit alpha-type acr-7)
- lgc-18 (Neurotransmitter-gated ion-channel ligand-binding domain-containing protein)
- lgc-10 (Neur_chan_LBD domain-containing protein)
- lgc-13 (Neurotransmitter-gated ion-channel ligand-binding domain-containing protein)
- acr-8 (AcetylCholine Receptor)
- acr-24 (AcetylCholine Receptor)
- lgc-25 (Acetylcholine receptor-like protein cup-4)
- lgc-31 (Neur_chan_memb domain-containing protein;Neurotransmitter-gated ion-channel transmembrane domain-containing protein)
- acr-20 (AcetylCholine Receptor)
- rpy-1 (43 kDa receptor-associated protein of the synapse homolog)
- acr-23 (Acetylcholine receptor monepantel-1;Betaine receptor acr-23)
- lgc-15 (Neurotransmitter-gated ion-channel ligand-binding domain-containing protein)
- acr-14 (AcetylCholine Receptor)
- lgc-14 (Neurotransmitter-gated ion-channel ligand-binding domain-containing protein)
- lgc-8 (Ligand-Gated ion Channel)
- deg-3 (Acetylcholine receptor subunit alpha-type deg-3)
- lgc-29 (Neurotransmitter-gated ion-channel ligand-binding domain-containing protein)
- acr-9 (AcetylCholine Receptor)
- acr-5 (Acetylcholine receptor subunit alpha-type acr-5)
- acr-16 (Acetylcholine receptor subunit alpha-type acr-16)
- eat-2 (Neuronal acetylcholine receptor subunit eat-2)
- acr-6 (AcetylCholine Receptor)
- acr-3 (Acetylcholine receptor subunit beta-type acr-3)
- acr-11 (AcetylCholine Receptor)
- pbo-6 (Proton-gated ion channel subunit pbo-6)
- lgc-16 (Neurotransmitter-gated ion-channel ligand-binding domain-containing protein)
- lgc-21 (Neurotransmitter-gated ion-channel ligand-binding domain-containing protein)
- lgc-1 (Neur_chan_LBD domain-containing protein)
- lgc-26 (Acetylcholine receptor-like protein cup-4)
- acr-10 (AcetylCholine Receptor)
- acr-17 (AcetylCholine Receptor;Neur_chan_memb domain-containing protein)
- acr-19 (AcetylCholine Receptor)
- cup-4 (Acetylcholine receptor-like protein cup-4)
- pbo-5 (Proton-gated ion channel subunit pbo-5)
- lev-8 (AcetylCholine Receptor)
- acr-18 (AcetylCholine Receptor)
- lgc-9 (Neurotransmitter-gated ion-channel ligand binding domain protein)
- lgc-22 (ShKT domain-containing protein)
- lev-1 (Acetylcholine receptor subunit beta-type lev-1)
- lgc-27 (Neurotransmitter-gated ion-channel ligand-binding domain-containing protein)
- acr-21 (AcetylCholine Receptor)
- lgc-17 (Neurotransmitter-gated ion-channel ligand-binding domain-containing protein)
- lgc-4 (Ligand-gated ion channel 4)
- lgc-11 (Neur_chan_LBD domain-containing protein)
- lgc-5 (Neurotransmitter-gated ion-channel ligand-binding domain-containing protein)
- acr-15 (Acetylcholine receptor subunit alpha-type acr-15)
- acr-25 (AcetylCholine Receptor)
- lgc-20 (Neurotransmitter-gated ion-channel ligand-binding domain-containing protein)

Further genes annotated to more specific terms (4):
ace-3, fat-3, egl-21, ace-1
